Disease: ABeta amyloidosis, dutch type
Species: Homo sapiens
Database: GenCC gene-disease validity submissions
Identifier: MONDO:0015033

Genes (1):
- APP (amyloid beta precursor protein): supportive (autosomal dominant, Orphanet) PMID:24870607
